DMRTA2 (DMRT like family A2)
Homo sapiens, ChEA3 tissue library, cervix

Content: genes co-expressed with the factor in samples of this tissue

Co-expressed genes (300):
SLC10A6, IGHV3-64, IGLV7-46, KRT24, BPIFB2, CRCT1, RP11-34P13.16, IGLV10-54, IGHV1-69, APLNR, SERPINB13, SALL3, HSPA7, SPRR2C, SERPINB12, TGM1, A2ML1, RHCG, IGHV1-3, CYP4X1, PADI3, PIGR, KRT16, ZBTB7C, AC136616.2,
DSG3, TDRD5, ALOX12B, SERPINB4, CTD-2193P3.1, CLCA2, CBY2, MOGAT2, ARSH, RP11-569G9.7, CERS3, IGHV3-35, EDN2, LCN2, C2CD4B, BASP1P1, ADAD1P2, SERPINB3, CDCA4P2, IGHV3OR15-7, PRSS22, BUB1B-PAK6, SUSD4, TP73, TMPRSS2,
SPRR2A, IGLV1-36, IGLV4-69, ADH7, ZNF750, DSC2, SLC26A9, TMPRSS11A, RP11-427P5.2, NEXMIF, EPHX3, IGHV5-51, CRYBG2, MUC5AC, ELOA2, H4C13, CYP4Z1, SFRP2, FGFR3, IGKV2-28, PGLYRP3, DCAF12L1, MAP3K6, S100A9, PPP2R2DP1,
BHLHE22, ST14, LLNLF-173C4.2, TNFRSF4, PKP1, GRHL3, H4C6, ANKK1, SLC6A1, AC005794.1, SKI, NECTIN4, TTC22, RP11-3B7.7, RP11-428I12.1, KRT33A, TMPRSS4, PKP3, IL36A, TRAV6, VWA1, IGLV2-23, WFDC5, EPHA2, PLEKHG7,
FZR1, TRH, IGHV1-24, VENTXP3, CLDN4, TRAJ3, KLHL25, SPRR2F, KRT6B, RP11-553L6.3, RP11-486B10.4, IGLV7-43, SPRR1B, PADI1, ZFHX3, CNFN, DISP3, CCR8, LPA, AC022819.1, CASZ1, XIRP1, GAPDHP54, WNT4, SGPP2,
ARHGEF16, IGHV3OR16-8, AMN, RP11-49K24.9, GIMAP1-GIMAP5, TEDDM2P, LY6D, WDR49, NOTCH3, ARHGAP27, IGHV3-22, NIBAN2, AMZ2P2, DTX2, PPL, TRBV24-1, ELOA3BP, TRAJ33, SPRR2E, SPRR3, PER1, RP11-511I11.2, NANOGP2, SERPINA3, ELOA3P,
NECTIN1, MUC6, GRHL1, H2BC17, PCP4L1, PCDH19, SLCO6A1, LTB, RP11-293F5.8, IQCF2, SOWAHB, MYO3A, ALPK3, TRAJ7, PLA2G4F, IGHV1-14, TNFAIP2, FUT3, FOXE1, BCL3, H3C11, COL9A2, TMPRSS11E, SDC1, TMPRSS11D,
AQP7P4, LLNLF-176F2.1, WFDC2, PTPRF, SH3TC1, COL18A1, DTX2P1, TRAJ10, GRAP, IGLV2-18, TRAV23DV6, PPEF2, SOX21, ZNF185, ARHGEF10L, STAB1, MEI1, LSP1, RP11-231N9.1, CMIP, KRT14, MKNK2, MMP11, FNDC1, PLLP,
RP5-1050K3.3, LAD1, RELB, TIFAB, RP11-521A24.1, IGHV3-66, PITX1, MINDY1, NAT8B, ADAMTS14, RP4-669L17.8, DDX39BP1, AQP3, PLEKHN1, EPS8L1, POF1B, ATP13A4, NRSN1, ARHGAP1, PDZK1IP1, IFFO2, SCNN1D, IGHJ2P, AC104650.1, FCGBP,
NWD2, TNIP1, SPRR1A, IGHV3-15, BRD4, RP11-162P23.2, RP11-598P20.3, IGSF21, BAIAP2, HSPG2, TRIM29, IGHV3-63, SH3BP2, IGLV5-45, MTND4P19, FCF1P6, TRAJ19, KRTAP10-1, RAPGEF5, PRAG1, MAP2K3, SIX6, NOTCH1, RP1-37N7.6, CDC42EP4,
INF2, RP11-43D4.2, PLEKHG5, TPSD1, LRRC8A, TMEM54, ARID1A, SDCBP2, KRT15, GAK, RP11-685B14.3, ITPKC, PGLYRP4, IGHA2, FOXN1, PDXK, MICALL2, GRP, IGHV3-38, NCOR2, CYP2C19, RP11-158M2.6, HTT, FOSL2, VWA3A,
NHSL3, SDR9C7, MROH6, RPL38P4, DSC3, CTSD, LRGUK, GJB1, RBBP8NL, COL4A1, GBP6, MIDN, RP11-615I2.3, SIT1, RP11-400G3.5, SH3GL1, RP11-294L11.1, GHSR, RAPGEFL1, CALB2, AGPAT3, KDM4B, ARHGAP32, FAT2, COP1P1
